Organism: Macaca mulatta
Source: Gene Ontology annotations
Aspect: molecular function
Evidence codes: IBA biological aspect of ancestor; IEA electronic annotation

Genes annotated directly (3):
- RRM1 (ribonucleotide reductase catalytic subunit M1): enables, IBA; IEA | contributes to, IEA
- RRM2 (ribonucleotide reductase regulatory subunit M2): enables, IEA | contributes to, IEA
- RRM2B (ribonucleotide reductase regulatory TP53 inducible subunit M2B): enables, IEA | contributes to, IEA

GO term: ribonucleoside-diphosphate reductase activity, thioredoxin disulfide as acceptor
Catalysis of the reaction: 2'-deoxyribonucleoside diphosphate + thioredoxin disulfide + H2O = ribonucleoside diphosphate + thioredoxin. Thioredoxin disulfide is the oxidized form of thioredoxin.
Identifier: GO:0004748
Parent terms: is a ribonucleoside-diphosphate reductase activity
Child terms with annotated genes: ADP reductase activity (1); UDP reductase activity (1)
